ZNF586 (zinc finger protein 586)
Homo sapiens, TransmiR v3, ChIP-seq

Level 1: binding at a predicted promoter (2):
hsa-mir-12136, hsa-mir-4751

Level 2: binding at a promoter supported by high-throughput data (1):
hsa-mir-612
